Organism: Homo sapiens
Source: Probes & Drugs

Targets (14):
- HTR1F (5-hydroxytryptamine receptor 1F): agonist; biochemical pActivity 7.45
- HTR1B (5-hydroxytryptamine receptor 1B): agonist, partial agonist; biochemical pActivity 7.7; cellular pActivity 8.01; drug target
- HTR1A (5-hydroxytryptamine receptor 1A): agonist; biochemical pActivity 6.6; cellular pActivity 4.92
- ADRA2B (adrenoceptor alpha 2B): biochemical pActivity 8.15
- ADRA2C (adrenoceptor alpha 2C): biochemical pActivity 8.15
- HTR7 (5-hydroxytryptamine receptor 7): agonist
- ADRA1A (adrenoceptor alpha 1A): cellular pActivity 4.85
- DRD1 (dopamine receptor D1): biochemical pActivity 9.52
- DRD2 (dopamine receptor D2): biochemical pActivity 10.4
- HTR1D (5-hydroxytryptamine receptor 1D): agonist; biochemical pActivity 8.9; cellular pActivity 8.55
- HTR1E (5-hydroxytryptamine receptor 1E): agonist; biochemical pActivity 7.7
- HTR2B (5-hydroxytryptamine receptor 2B): agonist
- HTR2A (5-hydroxytryptamine receptor 2A): agonist; cellular pActivity 4.85
- ADRA2A (adrenoceptor alpha 2A): biochemical pActivity 8.15

Compound: ZOLMITRIPTAN
